GO term: methionine-tRNA ligase activity
Species: Rattus norvegicus
Database: Gene Ontology annotations
Description: Catalysis of the reaction: ATP + L-methionine + tRNA(Met) = AMP + diphosphate + L-methionyl-tRNA(Met).
Identifier: GO:0004825
Synonyms: methionyl-tRNA synthetase activity
Parent terms: is a aminoacyl-tRNA ligase activity
Aspect: molecular function
Evidence codes: IBA biological aspect of ancestor; IEA electronic annotation; ISO sequence orthology

Genes annotated directly (2):
- Mars2 (methionyl-tRNA synthetase 2, mitochondrial): enables, IEA; IBA; ISO
- Mars1 (methionyl-tRNA synthetase 1): enables, IEA; IBA; ISO
